Gene list: BMP/TGF-beta Signaling Impairment in Pulmonary Hypertension
Species: Homo sapiens
Database: Enrichr library Elsevier Pathway Collection
Set type: genes taking part in a curated pathway
Resource: http://www.transgene.ru/disease-pathways/

Genes (28):
ACVRL1, ADIPOQ, APOE, BMP2, BMP4, BMP6, BMP7, BMPR1A, BMPR1B, BMPR2, CDKN2B, ENG, ID3, LRP1, MYC, PDGFB, PDGFRB, PPARG, SMAD1, SMAD2, SMAD3, SMAD4, SMAD5, SMAD9, TGFB1,
TGFBR1, TGFBR2, TGFBR3
